Organism: Homo sapiens
Source: miEAA, GO Annotations indirect mature

microRNAs (58):
- hsa-miR-1304-3p
- hsa-miR-625-5p
- hsa-miR-425-5p
- hsa-let-7g-5p
- hsa-miR-3652
- hsa-miR-548c-3p
- hsa-miR-3148
- hsa-miR-4458
- hsa-miR-4330
- hsa-miR-4269
- hsa-miR-4639-3p
- hsa-miR-504-3p
- hsa-miR-548v
- hsa-let-7d-5p
- hsa-let-7c-5p
- hsa-miR-3913-5p
- hsa-miR-346
- hsa-miR-222-3p
- hsa-let-7a-5p
- hsa-miR-3135b
- hsa-miR-564
- hsa-miR-10b-3p
- hsa-miR-1253
- hsa-let-7b-5p
- hsa-miR-205-5p
- hsa-miR-4801
- hsa-let-7e-5p
- hsa-miR-4731-3p
- hsa-miR-6805-5p
- hsa-miR-466
- hsa-miR-32-3p
- hsa-miR-4789-3p
- hsa-miR-143-5p
- hsa-miR-6732-5p
- hsa-miR-5698
- hsa-miR-6794-5p
- hsa-miR-4278
- hsa-miR-450a-1-3p
- hsa-miR-891a-3p
- hsa-miR-4430
- hsa-let-7i-5p
- hsa-miR-4667-3p
- hsa-miR-3122
- hsa-miR-6513-5p
- hsa-miR-4668-5p
- hsa-miR-6499-3p
- hsa-let-7f-5p
- hsa-miR-4500
- hsa-miR-210-3p
- hsa-miR-4716-3p
- hsa-miR-221-3p
- hsa-miR-122-5p
- hsa-miR-628-5p
- hsa-miR-187-5p
- hsa-miR-5693
- hsa-miR-4643
- hsa-miR-98-5p
- hsa-miR-6794-3p

microRNA set: regulation of B cell apoptotic process (GO:0002902)
